Organism: Homo sapiens
Source: Enrichr library ARCHS4 IDG Coexp
Set type: genes whose expression correlates most with the named gene across public RNA-seq samples
Resource: http://amp.pharm.mssm.edu/archs4

Genes (299):
CC2D2B, PEAR1, RBMS3, MXRA8, MYORG, PCOLCE, ELN, TIGD1, PDGFRB, GPR137C, CYB5R5, LOXL2, ELOVL7, PKD2, ADAMTS12, THBS2, FRK, PSAPL1, DYNAP, MMP2, PTCRA, AADACL3, ACTC1, HTRA4, ANKRD20A19P,
VSTM4, HTN1, B4GALNT2, ITGA11, OLA1P3, RP11-1180F24.1, PALLD, PPBP, TTC34, COL6A3, RSU1, FSTL1, MAP3K7CL, SLC9D1, BNIP3P4, NTN4, DGAT2L6, ABLIM3, FBN1, FKBP14, GNG11, GP6, CCDC169, CRIM1, FAM241A,
SUMF1, PF4, TUBB1, LAMA4, LOXL1, AKR1B15, KCNV1, ZC3H11D, TREML1, KYNU, VASN, FAM228B, PXDN, AWAT1, ALPK1, FCRL5, COPZ2, PRRX1, STK33, SEC14L6, JCAD, CST6, SZT2, KLHL31, LAMC1,
SHISA9, TRAM2, ZNF37A, CLN5, FAM114A1, GREM1, FAM47E, SPARC, NEK7, HSPB2, P3H1, RP11-536C10.3, INTU, CCDC80, AC093616.4, CYBRD1, FGF5, DNM1P51, ASB3, TAGLN, ARHGAP28, IGFL4, ATXN3, EFCAB3, PTPRM,
LTBP1, FBXO15, ADAMTSL3, MYL9, TPM2, NOPCHAP1, SPRR4, COL1A1, MTND2P21, FSIP2, DDHD1, CLIC4, CEACAMP10, WHAMMP2, ZNF670-ZNF695, BGN, SULT1C5P, TCAF2, ALDH1L2, PCDHGB3, NEXN, TTC7B, CLEC1B, DAB2, ABCA9,
PTP4A2P2, MRGPRF, COL6A2, IGFBP7, NAV3, CYP46A1, SCGB1C1, ZNF480, HSPB3, CAV2, ADAM32, MFAP5, FKBP9, VEGFC, SCGB1C2, COL5A1, SLC22A25, SETD7, KCNE4, CCDC144A, LDHAL6CP, EHD2, RP11-749H20.3, CDH11, UTS2B,
RP11-455G16.1, TMC2, CFAP69, RP5-1063M23.3, MPIG6B, INO80C, DLC1, TREH, RCN3, ACOT11, RP11-526A4.1, ARSJ, COL8A1, POTEC, ZNF705G, GALNT5, DELEC1, RECK, FN1, AOPEP, ADGRA2, LMO7, FAXDC2, LINC02898, VCL,
ADAMTS2, ZNF124, APOL4, LOX, ITGBL1, COL16A1, ZSCAN30, LY6G6F, MRPL49P1, RP11-453N18.1, ZNF471, PCSK5, CREB3L1, SULF1, RP11-9J18.1, COL1A2, SLFN12L, FOXD4L5, RP11-574M7.1, REXO1L1P, LRRC32, MYLK3, TPH2, CALD1, GPX8,
SELP, HELB, KRT79, MTRFR, PEAK1, GH1, ACTA2, OR11A1, NXNL2, CCN2, EFCAB6, RP11-484L7.2, EPPIN, GADL1, PGBD2, PF4V1, GALR1, TMEM182, ZDHHC15, C1orf198, SPOCD1, MIPOL1, CD248, PDE5A, ACSBG1,
CXCR2P1, AC008072.1, ITGA1, CALU, SNAI2, TMEM40, CYB5R4, MYLK, MSRB3, LHFPL5, ABI3BP, ASPA, CAPS2, COL12A1, CCDC122, TGFB1I1, ZNF37BP, AC024560.3, NAT8B, AKAP19, CKAP4, SGCD, MRC2, STARD13, FRMD6,
HEG1, CLMP, SPTLC3, ERVW-1, COL6A1, RPAP2, PTGS1, DDR2, PDCD1LG2, CDH13, ASB4, CAVIN1, CTHRC1, THBS1, CAVIN2, AL023806.1, ROCK1P1, CCDC125, AFAP1, TMEM212, WTIP, LTBP2, WWTR1, BMS1P17, PARVA,
PRDM5, ITGB1, NID2, EFEMP2, PLA2R1, AP002962.1, GAS6, WHAMMP3, TEX35, ALG11, RPS4XP5, RUFY1, SRD5A1, PTPRQ, FGF13, BEND6, TOGARAM2, ZNF780A, EFCAB12, MCFD2, GLIPR1L2, TEX9, SPATA6L, SHC4

Gene list: FAM26E IDG ionchannel ARCHS4 coexpression
